# microtubule-based process

Organism: Candida dubliniensis CD36
Source: Gene Ontology annotations
Aspect: biological process
Evidence codes: IEA electronic annotation

Any cellular process that depends upon or alters the microtubule cytoskeleton, that part of the cytoskeleton comprising microtubules and their associated proteins.

Genes annotated directly: acts upstream of or within, IEA (5):
CD36_16295, CD36_54490, TUB1, TUB2, TUB4

Further genes annotated to more specific terms (26):
SEC14, CD36_01960, ASE1, SPC98, KIP3, KIP4, CD36_29310, AFL1, CD36_32280, YPT31, KAR3, CD36_87640, DYN1, CDC5, CMD1, MYO1, RHO3, CD36_34770, KIP2, KIP1, CBK1, DNM1, NUF2, CD36_27700, CD36_10560,
CD36_27710

Identifier: GO:0007017
Parent terms: is a cellular process
Child terms with annotated genes: microtubule cytoskeleton organization (18); microtubule-based movement (17); microtubule organizing center organization (5); spindle elongation (4); spindle midzone assembly (2)
